Organism: Homo sapiens
Source: miEAA, GO Annotations indirect mature

microRNAs (180):
hsa-miR-6845-3p, hsa-miR-593-3p, hsa-miR-4638-3p, hsa-miR-302c-5p, hsa-miR-4789-5p, hsa-miR-297, hsa-miR-519a-3p, hsa-miR-548x-5p, hsa-miR-454-3p, hsa-miR-4781-3p, hsa-miR-4804-3p, hsa-miR-607, hsa-miR-4714-5p, hsa-miR-4485-5p, hsa-miR-4698, hsa-miR-548f-5p, hsa-miR-423-5p, hsa-miR-148b-3p, hsa-miR-1-5p, hsa-miR-125b-2-3p, hsa-miR-1206, hsa-let-7f-2-3p, hsa-miR-582-5p, hsa-miR-3149, hsa-miR-8063,
hsa-miR-3664-5p, hsa-miR-524-5p, hsa-let-7b-3p, hsa-miR-27a-3p, hsa-miR-4659a-3p, hsa-miR-4719, hsa-miR-335-5p, hsa-miR-1298-5p, hsa-miR-3678-3p, hsa-miR-8060, hsa-miR-200a-3p, hsa-miR-552-3p, hsa-miR-3613-5p, hsa-miR-33a-5p, hsa-miR-1185-1-3p, hsa-miR-1305, hsa-miR-4491, hsa-miR-26b-5p, hsa-miR-3916, hsa-miR-675-3p, hsa-miR-26a-5p, hsa-miR-652-3p, hsa-miR-6741-3p, hsa-miR-7110-3p, hsa-miR-3690,
hsa-miR-3658, hsa-miR-3194-5p, hsa-miR-142-3p, hsa-miR-4287, hsa-miR-495-5p, hsa-miR-514a-5p, hsa-miR-195-5p, hsa-miR-630, hsa-miR-6895-3p, hsa-miR-484, hsa-miR-487a-3p, hsa-miR-497-5p, hsa-miR-6817-3p, hsa-miR-6858-3p, hsa-miR-1297, hsa-miR-4768-5p, hsa-miR-4635, hsa-miR-551b-5p, hsa-miR-4685-3p, hsa-miR-548aw, hsa-miR-6833-3p, hsa-miR-3190-3p, hsa-miR-101-3p, hsa-miR-7113-3p, hsa-miR-137-3p,
hsa-miR-4657, hsa-miR-7154-5p, hsa-miR-128-3p, hsa-miR-3666, hsa-miR-424-5p, hsa-miR-7844-5p, hsa-miR-3667-3p, hsa-miR-1281, hsa-miR-153-5p, hsa-miR-7151-3p, hsa-miR-548aj-5p, hsa-miR-154-3p, hsa-let-7a-3p, hsa-miR-5696, hsa-miR-98-5p, hsa-let-7f-1-3p, hsa-miR-26b-3p, hsa-miR-16-5p, hsa-miR-4435, hsa-miR-451b, hsa-miR-1250-3p, hsa-miR-9-5p, hsa-miR-19a-3p, hsa-miR-526b-5p, hsa-miR-4729,
hsa-miR-4761-5p, hsa-miR-6734-3p, hsa-miR-2276-3p, hsa-miR-6875-3p, hsa-miR-3161, hsa-miR-6818-3p, hsa-miR-3166, hsa-miR-15b-5p, hsa-miR-4638-5p, hsa-miR-500a-5p, hsa-miR-1273h-3p, hsa-miR-4292, hsa-miR-6124, hsa-miR-561-3p, hsa-miR-4496, hsa-miR-182-5p, hsa-miR-4720-3p, hsa-miR-19b-3p, hsa-miR-578, hsa-miR-6833-5p, hsa-miR-6853-3p, hsa-miR-676-5p, hsa-miR-6873-3p, hsa-miR-494-3p, hsa-miR-4457,
hsa-miR-6859-5p, hsa-miR-141-3p, hsa-miR-4295, hsa-miR-513b-5p, hsa-miR-6791-5p, hsa-miR-3125, hsa-miR-125a-5p, hsa-miR-548e-5p, hsa-miR-520d-5p, hsa-miR-192-5p, hsa-miR-4469, hsa-miR-1307-3p, hsa-miR-29b-3p, hsa-miR-6867-3p, hsa-miR-6778-3p, hsa-miR-30e-5p, hsa-miR-891b, hsa-miR-301a-3p, hsa-miR-299-3p, hsa-miR-4465, hsa-miR-16-2-3p, hsa-miR-4771, hsa-miR-4659b-3p, hsa-miR-583, hsa-miR-3157-5p,
hsa-miR-301b-3p, hsa-miR-1468-3p, hsa-miR-5697, hsa-miR-1179, hsa-miR-548c-3p, hsa-miR-664b-3p, hsa-miR-519c-3p, hsa-miR-1185-2-3p, hsa-miR-132-5p, hsa-miR-4695-3p, hsa-miR-382-3p, hsa-miR-98-3p, hsa-miR-4691-3p, hsa-miR-15a-5p, hsa-miR-195-3p, hsa-miR-567, hsa-miR-519b-3p, hsa-miR-548g-5p, hsa-miR-510-3p, hsa-miR-4308, hsa-miR-1204, hsa-miR-6838-5p, hsa-miR-30a-5p, hsa-miR-3934-5p, hsa-let-7b-5p,
hsa-miR-6504-3p, hsa-miR-130a-3p, hsa-miR-550b-3p, hsa-miR-130b-3p, hsa-miR-579-3p

microRNA set: positive regulation of peptidyl-lysine acetylation (GO:2000758)
